Organism: Danio rerio
Source: Alliance of Genome Resources disease annotations
Evidence codes: IEA electronic annotation

Associated genes (1):
- pomgnt1 (protein O-linked mannose N-acetylglucosaminyltransferase 1 (beta 1,2-)): implicated via orthology, IEA based on POMGNT1 (Hsa)

Disease: retinitis pigmentosa 76
A retinitis pigmentosa that has material basis in homozygous or compound heterozygous mutation in the POMGNT1 gene on chromosome 1p34.
Identifier: DOID:0061103
Synonyms: RP76
Parent terms: is a autosomal recessive disease; is a retinitis pigmentosa
